retinitis pigmentosa 89
Rattus norvegicus, Alliance of Genome Resources disease annotations

A retinitis pigmentosa characterized by onset of retinitis pigmentosa in the first decade of life and additional features of ciliopathy that has material basis in heterozygous mutation in the KIF3B gene on chromosome 20q11.21.

Identifier: DOID:0112146
Synonyms: RP89
Parent terms: is a autosomal dominant disease; is a retinitis pigmentosa
Evidence codes: IEA electronic annotation

Associated genes (1):
- Kif3b (kinesin family member 3B): implicated via orthology, IEA based on KIF3B (Hsa)
